Organism: Rattus norvegicus
Source: Gene Ontology annotations
Aspect: biological process
Evidence codes: IEA electronic annotation; ISO sequence orthology; ISS sequence or structural similarity

Genes annotated directly (3):
- Zfp706 (zinc finger protein 706): involved in, IEA; ISO
- Loxl2 (lysyl oxidase-like 2): involved in, ISS; ISO
- Wnt9b (Wnt family member 9B): involved in, ISO

Further genes annotated to more specific terms (2):
- Mir145 (microRNA 145)
- Bmp7 (bone morphogenetic protein 7)

GO term: negative regulation of stem cell population maintenance
Any process that stops, prevents or reduces the frequency, rate or extent of stem cell population maintenance.
Identifier: GO:1902455
Synonyms: down regulation of stem cell maintenance; down-regulation of stem cell maintenance; downregulation of stem cell maintenance
Parent terms: is a negative regulation of developmental process; is a negative regulation of multicellular organismal process; is a regulation of stem cell population maintenance
Regulates: negatively regulates stem cell population maintenance
Child terms with annotated genes: negative regulation of somatic stem cell population maintenance (2)
